kinesin complex
Danio rerio, Gene Ontology annotations

Any complex that includes a dimer of molecules from the kinesin superfamily, a group of related proteins that contain an extended region of predicted alpha-helical coiled coil in the main chain that likely produces dimerization. The native complexes of several kinesin family members have also been shown to contain additional peptides, often designated light chains as all of the noncatalytic subunits that are currently known are smaller than the chain that contains the motor unit. Kinesin complexes generally possess a force-generating enzymatic activity, or motor, which converts the free energy of the gamma phosphate bond of ATP into mechanical work.

Identifier: GO:0005871
Parent terms: is a microtubule associated complex
Child terms with annotated genes: plus-end kinesin complex (1); kinesin II complex (2)
Aspect: cellular component
Evidence codes: IBA biological aspect of ancestor; IDA direct assay; IEA electronic annotation

Genes annotated directly (4):
- kif17 (kinesin family member 17): part of, IDA PMID:19384852; IBA
- kif3a (kinesin family member 3A): part of, IDA PMID:19384852; IBA
- kif3b (kinesin family member 3B): part of, IDA PMID:19384852; IBA; IEA
- kif3cb (kinesin family member 3Cb): part of, IBA; IEA

Genes annotated directly: part of, IEA (6):
- kif3ca (kinesin family member 3Ca)
- kifap3b (kinesin-associated protein 3b)
- kifc3 (kinesin family member C3)
- klc1a (kinesin light chain 1a)
- klc2 (kinesin light chain 2)
- si:ch211-257p13.3 (si:ch211-257p13.3)

Genes annotated directly: part of, IBA (18):
kif13bb, kif23, kif20ba, kif16bb, kif2a, kif22, kif20a, kif5c, kif2c, kif13ba, kif21a, ndel1a, kif5aa, kif25, kif1ab, ndel1b, stard9, kif7

Further genes annotated to more specific terms (1):
borcs5
